# plasma membrane tubulation

Organism: Canis lupus familiaris
Source: Gene Ontology annotations
Aspect: biological process
Evidence codes: IBA biological aspect of ancestor; IEA electronic annotation

A membrane tubulation process occurring in a plasma membrane.

Genes annotated directly (1):
- PACSIN2 (protein kinase C and casein kinase substrate in neurons 2): involved in, IEA; IBA

Genes annotated directly: involved in, IBA; IEA (4):
SNX18, SNX9, BIN2, BIN3

Genes annotated directly: involved in, IEA (7):
- PACSIN3 (protein kinase C and casein kinase substrate in neurons 3)
- PACSIN1 (protein kinase C and casein kinase substrate in neurons 1)
- SNX33 (sorting nexin 33)
- CHMP4A (charged multivesicular body protein 4A)
- CAVIN2 (caveolae associated protein 2)
- MICALL1 (MICAL like 1)
- WHAMM (WASP homolog associated with actin, golgi membranes and microtubules)

Identifier: GO:0097320
Parent terms: is a plasma membrane organization
